HP_COMPLEX_FEBRILE_SEIZURE
Homo sapiens, MSigDB 2026.2.Hs, Human Phenotype Ontology

Complex febrile seizure. A febrile seizure that has any of the following features: focal semiology (or associated with post-ictal neurologic abnormalities beyond drowsiness, such as a Todd's paresis), prolonged seizure beyond 15 minutes, or recurring (occurring more than once) in a 24 hour period. [HPO_CONTRIBUTOR:jalbers, PMID:19125841, PMID:972656]

Exact source: HP:0011172

Members (20):
- LRRC7 (leucine rich repeat containing 7)
- GABRG2 (gamma-aminobutyric acid type A receptor subunit gamma2)
- SCN1B (sodium voltage-gated channel beta subunit 1)
- SLC25A12 (solute carrier family 25 member 12)
- CACNA1A (calcium voltage-gated channel subunit alpha1 A)
- ATP1A2 (ATPase Na+/K+ transporting subunit alpha 2)
- FAR1 (fatty acyl-CoA reductase 1)
- KCNQ3 (potassium voltage-gated channel subfamily Q member 3)
- COG4 (component of oligomeric golgi complex 4)
- JKAMP (JNK1/MAPK8 associated membrane protein)
- KCNQ2 (potassium voltage-gated channel subfamily Q member 2)
- PCDH19 (protocadherin 19)
- SCN2A (sodium voltage-gated channel alpha subunit 2)
- SCN9A (sodium voltage-gated channel alpha subunit 9)
- SCN1A (sodium voltage-gated channel alpha subunit 1)
- PRRT2 (proline rich transmembrane protein 2)
- RNU2-2 (RNA, U2 small nuclear 2)
- GABRA1 (gamma-aminobutyric acid type A receptor subunit alpha1)
- ADORA2A (adenosine A2a receptor)
- SCN8A (sodium voltage-gated channel alpha subunit 8)
